Tremor, Muscle
Homo sapiens, Harmonizome dataset DisGeNET Gene-Phenotype Associations

Link: https://www.disgenet.org/browser/0/1/0/C0235082
Set type: phenotype
Association: gene-phenotype associations curated from genetic association studies
Measurement: genetic association by data aggregation from genome-wide association and other genetic association studies

Genes (9):
ATP7A, ADRB2, ACHE, TRH, CYP2D6, SCN8A, ADORA2A, CHRM4, HTR1A
